Compound: L-750,667
Species: Homo sapiens
Database: Probes & Drugs

Targets (16):
- ALDH1A1 (aldehyde dehydrogenase 1 family member A1): biochemical pActivity 4.4
- BLM (BLM RecQ like helicase): biochemical pActivity 4.65
- CHRM1 (cholinergic receptor muscarinic 1): biochemical pActivity 4.82
- CYP1A2 (cytochrome P450 family 1 subfamily A member 2): biochemical pActivity 4.9
- CYP2D6 (cytochrome P450 family 2 subfamily D member 6 (gene/pseudogene)): biochemical pActivity 4.9
- CYP3A4 (cytochrome P450 family 3 subfamily A member 4): biochemical pActivity 4.4
- DRD4 (dopamine receptor D4): antagonist; biochemical pActivity 9.8; cellular pActivity 9.29
- GMNN (geminin DNA replication inhibitor): biochemical pActivity 4.7
- HIF1A (hypoxia inducible factor 1 subunit alpha): biochemical pActivity 5.5
- LEF: biochemical pActivity 4.8
- LMNA (lamin A/C): biochemical pActivity 8.35
- MAPK1 (mitogen-activated protein kinase 1): biochemical pActivity 4.75
- NFKB1 (nuclear factor kappa B subunit 1): biochemical pActivity 6.35
- PTPN11 (protein tyrosine phosphatase non-receptor type 11): biochemical pActivity 5.3
- THPO (thrombopoietin): biochemical pActivity 5.7
- TSHR (thyroid stimulating hormone receptor): biochemical pActivity 4.6
